Disease: Nephroblastomatosis, fetal ascites, macrosomia and Wilms tumor
Species: Homo sapiens
Database: DisGeNET, all sources
UMLS: C0796113
Class: Disease or Syndrome

Score 0.3 or more (2):
- DIS3L2 (DIS3 like 3'-5' exoribonuclease 2)
- DNMT3B (DNA methyltransferase 3 beta)

Score below 0.1, mostly text-mined (5):
GPC4, GPC3, DIS3, TUT4, TUT7
